attenuation
Homo sapiens, Harmonizome dataset GeneRIF Biological Term Annotations

Set type: biological term
Association: gene-biological term associations from literature-supported statements describing functions of genes
Measurement: association by literature curation

Genes (201):
ACRBP, ADIPOQ, ADM, AGR2, AGTR1, AKT1, ANTXR1, AP2M1, ARAP1, ARG1, ARHGAP21, ARRB2, ATM, ATP2A2, ATP2B4, BIRC5, BMP2, C4BPA, CABYR, CASP3, CASP9, CASZ1, CAT, CCN2, CCND1,
CCNE1, CCR2, CD209, CDC6, CDH13, CDK1, CDKN1A, CES1, CFH, CHRNA4, CHUK, CNR2, CPB2, CREB1, CSNK2A1, CTBP1, CTNNB1, CX3CR1, CXCL8, CXCR4, CYP11A1, CYP2C9, DDIT4, DNAJA3, DPP4,
DUSP8, DUSP9, EGFR, EGR1, EIF2A, EIF2AK3, ENO2, ERF, ESPL1, ETV1, FAS, FBXW7, FGFR1, FKBP1A, FLT3, FOS, FOXO3, GAB2, GABRA6, GHRL, GNAI1, GRK2, GRK3, GRM1, GSK3B,
GSTA4, HDAC1, HDAC3, HGF, HIF1A, HMOX1, HRAS, HSPA1A, HSPB1, HSPB6, HSPB7, HSPB8, HTR3A, ICAM1, ICMT, IFNA1, IFNB1, IGF1, IGF1R, IL17RA, IL1B, IL23R, IL32, IL6, IP6K2,
IRF1, IRF3, IRF7, IRS1, IRS2, ITGB3, ITGB4, ITGB5, ITPR1, JAG1, JAK2, JUN, KDR, KIR2DL3, KLF4, LAT, LEP, LEPR, LPAR1, LRP6, LY96, LYVE1, MAGT1, MAP3K5, MAP3K7,
MAP4, MAPK1, MAPK14, MAPK3, MAPK8, MDM2, MGMT, MIR134, MIR146A, MIR27A, MIRLET7A1, MMP7, MMP9, MTOR, MYC, MYD88, NANOG, NDRG1, NF2, NFE2L2, NRG1, OPRM1, OXT, PIK3CG, PLAT,
PLK1, POMC, PON1, PPARG, PPIB, PRKCD, PRKDC, PRKG1, PRKN, PRLR, PTEN, PTK2, PTPRC, RELA, RIGI, RNF8, RPS6KB1, RUNX2, S1PR3, SFTPA1, SIRT6, SIRT7, SLAMF6, SLC18A3, SLC30A2,
SLC6A4, SMAD2, SMAD3, SMAD7, SNCA, SOCS1, SPI1, SRC, STAT3, STK25, TERT, TGFB2, TIMP1, TLR2, TLR4, TMEM207, TNF, TP53, TRAF2, TRAF4, TXN, VCAM1, VDR, WWOX, ZFAND5,
ZFP36
